Organism: Mus musculus
Source: miEAA, GO Annotations indirect mature

microRNAs (36):
- mmu-let-7b-5p
- mmu-miR-149-5p
- mmu-miR-155-5p
- mmu-miR-15a-5p
- mmu-miR-15b-5p
- mmu-miR-16-5p
- mmu-miR-181b-5p
- mmu-miR-1906
- mmu-miR-1907
- mmu-miR-195a-5p
- mmu-miR-19b-3p
- mmu-miR-223-3p
- mmu-miR-24-3p
- mmu-miR-26a-5p
- mmu-miR-3064-5p
- mmu-miR-3067-5p
- mmu-miR-3085-3p
- mmu-miR-30e-5p
- mmu-miR-322-5p
- mmu-miR-340-5p
- mmu-miR-34b-5p
- mmu-miR-425-5p
- mmu-miR-466d-5p
- mmu-miR-466i-5p
- mmu-miR-466k
- mmu-miR-466l-5p
- mmu-miR-466n-5p
- mmu-miR-497a-5p
- mmu-miR-503-5p
- mmu-miR-5098
- mmu-miR-511-5p
- mmu-miR-669d-5p
- mmu-miR-758-3p
- mmu-miR-7a-5p
- mmu-miR-7b-5p
- mmu-miR-9-5p

microRNA set: phosphatidic acid binding (GO:0070300)
